# infantile onset multisystem autoimmune disease 1

Organism: Mus musculus
Source: Alliance of Genome Resources disease annotations
Evidence codes: IEA electronic annotation

An infantile onset multisystem autoimmune disease characterized by early childhood onset of a spectrum of autoimmune disorders affecting multiple organs that has material basis in heterozygous gain of function mutation in the STAT3 gene on chromosome 17q21.

Associated genes (1):
- Stat3 (signal transducer and activator of transcription 3): implicated via orthology, IEA based on STAT3 (Hsa)

Identifier: DOID:0061160
Synonyms: ADMIO1; STAT3-related early-onset multisystem autoimmune disease
Parent terms: is a autosomal dominant disease; is a infantile onset multisystem autoimmune disease
